# Pax8 (paired box 8)

Organism: Mus musculus
Source: RegNetwork

Targets (11):
Jade1, Ncam1, Nkx2-1, Paxip1, Pparg, Rb1, Rxra, Rxrb, Rxrg, Slc5a5, Wbp2
